# morbid obesity

Organism: Danio rerio
Source: Alliance of Genome Resources disease annotations
Evidence codes: IEA electronic annotation

The condition of weighing two, three, or more times the ideal weight, so called because it is associated with many serious and life-threatening disorders. In the BODY MASS INDEX, morbid obesity is defined as having a BMI greater than 40.0 kg/m2.

Associated genes (37):
- acss2 (acyl-CoA synthetase short chain family member 2): marker via orthology, IEA based on ACSS2 (Hsa)
- apln (apelin): marker via orthology, IEA based on APLN (Hsa)
- apoba (apolipoprotein Ba): marker via orthology, IEA based on APOB (Hsa)
- apobb.1 (apolipoprotein Bb, tandem duplicate 1): marker via orthology, IEA based on APOB (Hsa)
- apobb.2 (apolipoprotein Bb, tandem duplicate 2): marker via orthology, IEA based on APOB (Hsa)
- aqp7 (aquaporin 7): marker via orthology, IEA based on AQP7 (Hsa)
- bbs4 (Bardet-Biedl syndrome 4): implicated via orthology, IEA based on BBS4 (Hsa)
- ccka (cholecystokinin a): marker via orthology, IEA based on CCK (Hsa)
- cckb (cholecystokinin b): marker via orthology, IEA based on CCK (Hsa)
- cep19 (centrosomal protein 19): implicated via orthology, IEA based on CEP19 (Hsa)
- cpe (carboxypeptidase E): marker via orthology, IEA based on CPE (Hsa)
- ctnnbl1 (catenin, beta like 1): implicated via orthology, IEA based on CTNNBL1 (Hsa)
- cyp2y3 (cytochrome P450, family 2, subfamily Y, polypeptide 3): marker via orthology, IEA based on CYP2E1 (Hsa)
- cyp7a1 (cytochrome P450 family 7 subfamily A member 1): marker via orthology, IEA based on CYP7A1 (Hsa)
- cyp7a1b (cytochrome P450, family 7, subfamily A, polypeptide 1b): marker via orthology, IEA based on CYP7A1 (Hsa)
- ghrl (ghrelin and obestatin prepropeptide): implicated via orthology, IEA based on GHRL (Hsa)
- hif1aa (hypoxia inducible factor 1 subunit alpha a): marker via orthology, IEA based on HIF1A (Hsa)
- hif1ab (hypoxia inducible factor 1 subunit alpha b): marker via orthology, IEA based on HIF1A (Hsa)
- hmgcra (3-hydroxy-3-methylglutaryl-CoA reductase a): marker via orthology, IEA based on HMGCR (Hsa)
- hmgcrb (3-hydroxy-3-methylglutaryl-CoA reductase b): marker via orthology, IEA based on HMGCR (Hsa)
- il1fma (interleukin-1 family member A): marker via orthology, IEA based on IL1RN (Hsa)
- lpin1a (lipin 1a): marker via orthology, IEA based on LPIN1 (Hsa)
- lpin1b (lipin 1b): marker via orthology, IEA based on LPIN1 (Hsa)
- mc4r (melanocortin 4 receptor): implicated via orthology, IEA based on MC4R (Hsa)
- mchr1a (melanin-concentrating hormone receptor 1a): implicated via orthology, IEA based on MCHR1 (Hsa)
- mchr1b (melanin-concentrating hormone receptor 1b): implicated via orthology, IEA based on MCHR1 (Hsa)
- nppb (natriuretic peptide B): marker via orthology, IEA based on NPPB (Hsa)
- npy2r (neuropeptide Y receptor Y2): implicated via orthology, IEA based on NPY2R (Hsa)
- npy2rl (neuropeptide Y receptor Y2, like): implicated via orthology, IEA based on NPY2R (Hsa)
- ntrk2a (neurotrophic tyrosine kinase, receptor, type 2a): implicated via orthology, IEA based on NTRK2 (Hsa)
- ntrk2b (neurotrophic tyrosine kinase, receptor, type 2b): implicated via orthology, IEA based on NTRK2 (Hsa)
- pparaa (peroxisome proliferator-activated receptor alpha a): marker via orthology, IEA based on PPARA (Hsa)
- pparab (peroxisome proliferator-activated receptor alpha b): marker via orthology, IEA based on PPARA (Hsa)
- ppargc1a (peroxisome proliferator-activated receptor gamma, coactivator 1 alpha): marker via orthology, IEA based on PPARGC1A (Hsa)
- scarb1 (scavenger receptor class B, member 1): marker via orthology, IEA based on SCARB1 (Hsa)
- si:zfos-411a11.2 (si:zfos-411a11.2): marker via orthology, IEA based on CYP2E1 (Hsa)
- vldlr (very low density lipoprotein receptor): marker via orthology, IEA based on VLDLR (Hsa)

Further genes annotated to more specific terms (2):
- lepa (leptin a)
- lepb (leptin b)

Identifier: DOID:11981
Synonyms: morbid obesities; severe obesities; severe obesity
Parent terms: is a obesity
Child terms with annotated genes: congenital leptin deficiency (2)
